Set: cortical actin cytoskeleton organization (GO:0030866)
Species: Saccharomyces cerevisiae
Database: YeastEnrichr library GO Biological Process 2018
Set type: genes annotated to a Gene Ontology biological process

Genes (20):
ABP1, AIM3, AKL1, ARC15, ARC19, ARK1, END3, ENT1, ENT2, ENT3, ENT4, LAS17, PAN1, PRK1, SCD5, SLA1, SLA2, SWF1, SYP1, VRP1
